# enzyme-substrate adaptor activity

Organism: Macaca mulatta
Source: Gene Ontology annotations
Aspect: molecular function
Evidence codes: IBA biological aspect of ancestor; IEA electronic annotation; ISS sequence or structural similarity

An adaptor that brings together an enzyme and its substrate. Adaptors recruit the substrate to its enzyme, thus contributing to substrate selection and specificity.

Genes annotated directly (3):
- PPP1R10 (protein phosphatase 1 regulatory subunit 10): enables, IEA; ISS
- ANAPC7 (anaphase promoting complex subunit 7): enables, IBA; IEA
- WDR6 (WD repeat domain 6): enables, IBA; IEA

Genes annotated directly: enables, IEA (15):
- TUT1 (terminal uridylyl transferase 1, U6 snRNA-specific)
- HSP90AA1 (heat shock protein 90 alpha family class A member 1)
- RPTOR (regulatory associated protein of MTOR complex 1)
- EPC1 (enhancer of polycomb homolog 1)
- GFI1 (growth factor independent 1 transcriptional repressor)
- MAGI3 (membrane associated guanylate kinase, WW and PDZ domain containing 3)
- RICTOR (RPTOR independent companion of MTOR complex 2)
- QTRT2 (queuine tRNA-ribosyltransferase accessory subunit 2)
- RRAGC (Ras related GTP binding C)
- PPP2R2A (protein phosphatase 2 regulatory subunit Balpha)
- RBM47 (RNA binding motif protein 47)
- A1CF (APOBEC1 complementation factor)
- PPP2R2D (protein phosphatase 2 regulatory subunit Bdelta)
- MAPKAP1 (MAPK associated protein 1)
- EME2 (essential meiotic structure-specific endonuclease subunit 2)

Genes annotated directly: enables, IBA (6):
- PRR3 (proline rich 3)
- CDC16 (cell division cycle 16)
- CDC50A (cell division cycle 50 P4-ATPase accessory subunit A)
- CDC23 (cell division cycle 23)
- CDC50B (cell division cycle 50 P4-ATPase accessory subunit B)
- CDC27 (cell division cycle 27)

Further genes annotated to more specific terms (149):
DTX3L, ZNRD2, RAB40AL, FBXO46, KLHDC10, KBTBD2, SPSB2, KLHL23, ARMC5, FBXL12, ASB4, DCAF13, LZTR1, FBXO45, FBXW8, FBXO24, FBXO31, FBXO3, ARRDC4, FBXL15, CDK5RAP3, KCTD21, KLHDC1, KLHDC3, LOC716081,
DET1, GAN, CRBN, FBXW7, KLHL38, FBXO10, SOCS2, FBXW11, LOC698056, LOC698692, KLHL5, RAB40A, KCTD10, KCTD17, CCIN, SPSB1, KCTD13, KLHL11, SH3BGRL, KLHL17, KLHL2, ASB1, FBXO4, LOC100427847, VHL,
LOC100425959, ARRDC1, SMAD7, CDC20, KLHL21, SPSB3, KLHL26, UBR4, KLHL32, LOC700564, FBXO44, FBXO48, KLHL40, KBTBD7, KLHL20, FEM1C, FBXL6, KEAP1, AXIN1, ASB7, LOC722779, NMNAT2, RAB40B, LOC722781, ANKRD9,
KLHL4, KLHL29, KBTBD3, FBXO7, TNFAIP1, KLHL27, LOC715996, TRIM55, KLHL25, FBXO11, FBXO22, NMNAT1, KLHL9, FBXL21, KLHL35, AMBRA1, LRRC75A, FEM1B, FBXO38, PCMTD1, ERCC8, LOC114675552, KLHDC2, KLHL13, SOCS7,
A0A5F8AGT0, FBXW4, APPBP2, IVNS1ABP, FBXO28, BTRC, DCAF12, CCNF, KLHL41, SPSB4, FBXL4, KLHL3, A0A5F8A1N8, LRRC58, FBXO39, FBXO42, KLHL28, FBXL17, FBXO9, KLHL1, KLHL10, KBTBD12, KLHL7, FBXL19, HERPUD1,
SMAD6, LOC715953, KLHL6, HPF1, SKP2, FBXL3, DCAF1, FBXL8, SEL1L, ENC1, FBXL20, KLHL18, FBXL2, KBTBD8, ASB10, KLHL8, TRPC4AP, RHOBTB2, FZR1, RAB40C, KLHL30, PAQR3, FBXO32, KLHL15

Identifier: GO:0140767
Parent terms: is a protein-macromolecule adaptor activity
Child terms with annotated genes: protein ADP-ribosyltransferase-substrate adaptor activity (4); ubiquitin-like ligase-substrate adaptor activity (145)
